Organism: Homo sapiens
Source: Harmonizome dataset InterPro Predicted Protein Domain Annotations
Set type: protein domain
Association: protein-protein domain associations by sequence similarity to domain signatures
Measurement: association by computational motif search

Genes (7):
- DNM1 (dynamin 1)
- DNM1L (dynamin 1L)
- DNM2 (dynamin 2)
- DNM3 (dynamin 3)
- MX1 (MX dynamin like GTPase 1)
- MX2 (MX dynamin like GTPase 2)
- OPA1 (OPA1 mitochondrial dynamin like GTPase)

Gene list: Dynamin superfamily
Link: https://www.ebi.ac.uk/interpro/entry/IPR022812
